Organism: Mus musculus
Source: Gene Ontology annotations
Aspect: cellular component
Evidence codes: EXP inferred from experiment; IBA biological aspect of ancestor; IDA direct assay; IEA electronic annotation; IMP mutant phenotype; ISO sequence orthology; ISS sequence or structural similarity

Genes annotated directly (46):
- Adgrv1 (adhesion G protein-coupled receptor V1): is active in, EXP PMID:26754646; IBA | located in, ISO
- Ankrd24 (ankyrin repeat domain 24): located in, IEA | part of, IDA PMID:35175278
- Atp8b1 (ATPase, class I, type 8B, member 1): located in, IDA PMID:19478059; IEA
- Bbs2 (Bardet-Biedl syndrome 2): located in, IDA (part of cochlear outer hair cell; part of cochlea) PMID:25605782
- Calb1 (calbindin 1): located in, ISO; IEA
- Cdh23 (cadherin related 23 (otocadherin)): located in, IDA PMID:12485990; IDA (part of cochlear inner hair cell; part of cochlea) PMID:15882574; IDA (part of cochlear outer hair cell; part of cochlea) PMID:15882574; IDA (part of cochlear inner hair cell; part of organ of Corti) PMID:16481439; 3 more
- Cib2 (calcium and integrin binding family member 2): is active in, IBA | located in, IDA PMID:23023331; ISS; IEA; ISO
- Clic5 (chloride intracellular channel 5): located in, IDA (part of auditory hair cell; part of inner ear) PMID:17021174; IDA (part of vestibular hair cell; part of inner ear) PMID:17021174; IEA
- Clrn1 (clarin 1): located in, IDA (part of cochlea) PMID:19539019
- Dock4 (dedicator of cytokinesis 4): located in, IDA PMID:16464467
- Eps8 (EGFR pathway substrate 8): located in, IDA PMID:21236676; IDA PMID:24741995; IEA
- Espn (espin): located in, IDA (part of auditory hair cell) PMID:20510926; IEA; ISO
- Fscn2 (fascin actin-bundling protein 2): located in, IDA PMID:20660251; IEA
- Grxcr1 (glutaredoxin, cysteine rich 1): is active in, IBA | located in, IDA PMID:20137774; IDA (part of auditory hair cell) PMID:30380417; IEA
- Ift20 (intraflagellar transport 20): located in, IDA (part of cochlear outer hair cell; part of cochlea) PMID:25605782
- Kptn (kaptin): located in, ISS; IEA
- Loxhd1 (lipoxygenase homology domains 1): is active in, IBA | located in, IDA PMID:19732867; IEA
- Minar2 (membrane integral NOTCH2 associated receptor 2): is active in, IMP PMID:35727972
- Myo15a (myosin XVA): located in, IDA (part of cochlear inner hair cell) PMID:20016102; IEA
- Myo1c (myosin IC): located in, IDA (part of cochlear inner hair cell; part of organ of Corti) PMID:17050716; IDA (part of cochlear outer hair cell; part of organ of Corti) PMID:17050716
- Myo7a (myosin VIIA): is active in, EXP PMID:26754646 | located in, IDA (part of vestibular hair cell; part of inner ear vestibular component) PMID:12485990; IDA (part of cochlear inner hair cell; part of organ of Corti) PMID:16481439; IDA (part of cochlear outer hair cell; part of organ of Corti) PMID:16481439; IDA (part of cochlear inner hair cell) PMID:20016102; 1 more
- Nherf1 (NHERF family PDZ scaffold protein 1): located in, IDA (part of cochlear inner hair cell; part of cochlea) PMID:24920589; IDA (part of cochlear outer hair cell; part of cochlea) PMID:24920589
- Nherf2 (NHERF family PDZ scaffold protein 2): located in, IDA (part of cochlear inner hair cell; part of cochlea) PMID:24920589; IDA (part of cochlear outer hair cell; part of cochlea) PMID:24920589
- Osbpl2 (oxysterol binding protein-like 2): located in, IDA (part of cochlea auditory hair cell) PMID:25759012; IEA
- Pafah1b1 (platelet-activating factor acetylhydrolase, isoform 1b, subunit 1): located in, IDA (part of cochlear inner hair cell; part of cochlea) PMID:23533177
- Pcdh15 (protocadherin 15): is active in, EXP PMID:26754646 | located in, IDA PMID:14570705; IEA
- Pdzd7 (PDZ domain containing 7): located in, IDA PMID:27525485; IDA (part of cochlear inner hair cell; part of cochlea) PMID:31448880; IDA (part of cochlear outer hair cell; part of cochlea) PMID:31448880; IEA
- Piezo1 (piezo-type mechanosensitive ion channel component 1): located in, IDA PMID:38228630
- Piezo2 (piezo-type mechanosensitive ion channel component 2): located in, IDA PMID:38228630
- Pls1 (plastin 1 (I-isoform)): located in, IDA PMID:25124451; IEA
- Prom1 (prominin 1): located in, IDA (part of corpus epididymis) PMID:15316084
- Rdx (radixin): located in, IDA (part of auditory hair cell; part of inner ear) PMID:17021174; IDA (part of vestibular hair cell; part of inner ear) PMID:17021174; IEA
- Rhoc (ras homolog family member C): located in, IDA PMID:27269051
- Ripor2 (RHO family interacting cell polarization regulator 2): located in, IDA PMID:27269051; ISS; IEA; ISO
- Slc4a7 (solute carrier family 4, sodium bicarbonate cotransporter, member 7): located in, IEA; ISO
- Stx4a (syntaxin 4A (placental)): located in, IDA PMID:36355422; IEA
- Tmc1 (transmembrane channel-like gene family 1): located in, IDA PMID:38228630
- Tmc2 (transmembrane channel-like gene family 2): located in, IDA PMID:38228630
- Tprn (taperin): located in, IDA PMID:20170899; IDA PMID:27269051; IEA
- Triobp (TRIO and F-actin binding protein): located in, IDA (part of auditory hair cell) PMID:20510926; IEA
- Tspear (thrombospondin type laminin G domain and EAR repeats): located in, IDA PMID:22678063; IEA
- Twf2 (twinfilin actin binding protein 2): located in, IDA PMID:19955359; IEA
- Ush1c (USH1 protein network component harmonin): is active in, EXP PMID:26754646 | located in, IDA (part of cochlear inner hair cell; part of cochlea) PMID:12485990; IDA (part of cochlear inner hair cell; part of organ of Corti) PMID:12485990; IDA (part of cochlear outer hair cell; part of cochlea) PMID:12485990; IDA (part of cochlear outer hair cell; part of organ of Corti) PMID:12485990; 4 more
- Ush2a (usherin): located in, IDA (part of cochlear outer hair cell; part of inner ear) PMID:16301217; ISO; IEA
- Whrn (whirlin): located in, IDA PMID:15590698; IDA PMID:15590699; IDA PMID:15654330; IEA; 1 more
- Zswim6 (zinc finger SWIM-type containing 6): located in, IDA (part of cochlear outer hair cell; part of cochlea) PMID:25105228

Genes annotated directly: located in, ISO (4):
Calb2, Ocm, Pls3, Pvalb

Genes annotated directly: located in, IEA (14):
Adcy6, Cdc14a, Elmod3, Eps8l2, Espnl, Fchsd2, Grxcr2, Homer2, Morn4, Mpp1, Myo3a, Myo3b, Ptprq, Strc

Further genes annotated to more specific terms (9):
Ceacam16, Clrn2, Coro1a, Eps8l1, Lhfpl5, Mcoln3, Pjvk, Pkhd1l1, Vezt

GO term: stereocilium
An actin-based protrusion from the apical surface of auditory and vestibular hair cells and of neuromast cells. These protrusions are supported by a bundle of cross-linked actin filaments (an actin cable), oriented such that the plus (barbed) ends are at the tip of the protrusion, capped by a tip complex which bridges to the plasma. Bundles of stereocilia act as mechanosensory organelles.
Identifier: GO:0032420
Parent terms: is a neuron projection; is a actin-based cell projection; part of stereocilium bundle
Child terms with annotated genes: stereocilium tip (22); stereocilium membrane (8); stereocilium shaft (3); stereocilium base (8)
